Phenotype: Portal inflammation
Species: Homo sapiens
Database: Human Phenotype Ontology gene annotations
Description: Infiltration of portal fields by inflammatory cells.
Identifier: HP:0033196
Synonyms: Hepatic portal inflammation
Parent terms: is a Abnormality of the biliary system

Genes with this phenotype in their diseases (8):
- SLC25A13 (solute carrier family 25 member 13): citrullinemia, type II, adult-onset (OMIM:603471, 6/14)
- ABCB11 (ATP binding cassette subfamily B member 11): progressive familial intrahepatic cholestasis type 3 (OMIM:602347, 1/2)
- WAS (WASP actin nucleation promoting factor): Wiskott-Aldrich syndrome (OMIM:301000, 1/1)
- FADD (Fas associated via death domain): FADD-related immunodeficiency (OMIM:613759, 1/4)
- FOCAD (focadhesin): liver disease, severe congenital (OMIM:619991, 4/14)
- ATP8B1 (ATPase phospholipid transporting 8B1): progressive familial intrahepatic cholestasis type 3 (OMIM:602347, 1/2)
- MED12 (mediator complex subunit 12): cholestasis-pigmentary retinopathy-cleft palate syndrome (OMIM:301068, 1/4)
- ABCB4 (ATP binding cassette subfamily B member 4): progressive familial intrahepatic cholestasis type 3 (OMIM:602347, 1/2); gallbladder disease 1 (OMIM:600803, 3/3)
